VAMP4 (Homo sapiens): relations recorded in curated interaction databases

VAMP4 interacts with ANKFY1 (BioGRID) [PMID 34079125]; ANKS6 (IntAct/BioGRID) [PMID 32296183]; AP1B1 (IntAct) [PMID 23415225]; AP1M1 (BioGRID/HPRD) [PMID 14608369]; AP1S3 (IntAct) [PMID 23415225]; AP2B1 (BioGRID) [PMID 34079125]; AQP6 (IntAct/BioGRID) [PMID 32296183]; ARF6 (BioGRID) [PMID 34079125]; ARL13B (IntAct/BioGRID) [PMID 32296183]; ATG9A (BioGRID) [PMID 34369648]; B3GAT1 (BioGRID) [PMID 34079125]; BCL2L13 (IntAct/BioGRID) [PMID 25416956]; BNIP1 (IntAct/BioGRID) [PMID 28514442, 33961781]; C19orf25 (BioGRID) [PMID 33961781]; CAV1 (BioGRID) [PMID 34079125]; CFTR (IntAct) [PMID 35156780]; CISD2 (IntAct/BioGRID) [PMID 32296183]; CLEC12A (IntAct/BioGRID) [PMID 26186194, 28514442]; CLINT1 (IntAct/BioGRID) [PMID 28514442, 33961781]; CLTA (BioGRID) [PMID 35271311]; COX6B1 (IntAct/BioGRID) [PMID 28514442, 33961781]; CPLX4 (IntAct/BioGRID) [PMID 32296183]; CSNK2A1 (BioGRID/HPRD) [PMID 14608369]; CSNK2B (BioGRID) [PMID 35271311]; CYB5R3 (IntAct/BioGRID) [PMID 32296183].
VAMP4 interacts with CZIB (IntAct/BioGRID) [PMID 28514442]; DDX39A (BioGRID) [PMID 32393512]; DNAJC5 (IntAct/BioGRID) [PMID 29997244]; EBAG9 (BioGRID) [PMID 34079125]; EBP (IntAct/BioGRID) [PMID 32296183]; ELOVL4 (IntAct/BioGRID) [PMID 32296183]; ELOVL5 (BioGRID) [PMID 34079125]; ERGIC2 (BioGRID) [PMID 34079125]; ERGIC3 (IntAct/BioGRID) [PMID 32296183]; EVI2B (IntAct/BioGRID) [PMID 32296183]; FAM209A (IntAct/BioGRID) [PMID 32296183]; FAM210B (IntAct/BioGRID) [PMID 32296183]; FAM234A (BioGRID) [PMID 33961781]; FAM234B (BioGRID) [PMID 33961781]; GALM (IntAct/BioGRID) [PMID 28514442]; GJA1 (BioGRID) [PMID 34079125]; GJD3 (BioGRID) [PMID 34079125]; GLE1 (IntAct) [PMID 32814053]; GOLGA1 (BioGRID) [PMID 34079125]; GOSR1 (IntAct/BioGRID) [PMID 28514442, 33961781]; GOSR2 (IntAct/BioGRID) [PMID 28514442, 33961781]; GPR152 (IntAct/BioGRID) [PMID 32296183]; GPX8 (IntAct/BioGRID) [PMID 32296183]; HECTD4 (IntAct/BioGRID) [PMID 28514442, 33961781]; HS6ST2 (BioGRID) [PMID 33961781].
VAMP4 interacts with ITFG1 (BioGRID) [PMID 33961781]; KASH5 (IntAct/BioGRID) [PMID 25416956]; KRAS (IntAct/BioGRID) [PMID 30194290, 34079125]; LAMP1 (BioGRID) [PMID 34079125]; LAMP2 (BioGRID) [PMID 34079125]; LAMP3 (BioGRID) [PMID 34079125]; LAMTOR1 (BioGRID) [PMID 34079125]; LDLRAD1 (IntAct/BioGRID) [PMID 32296183]; LEUTX (IntAct/BioGRID) [PMID 32296183]; LMNA (IntAct/BioGRID) [PMID 24623722, 30021884]; LSMEM2 (BioGRID) [PMID 33961781]; MAP1LC3B (BioGRID) [PMID 27791468]; MBLAC2 (IntAct/BioGRID) [PMID 28514442, 33961781]; MFF (IntAct/BioGRID) [PMID 32296183]; MGST3 (IntAct/BioGRID) [PMID 32296183]; MTIF3 (IntAct/BioGRID) [PMID 32296183]; NAPA (IntAct/BioGRID) [PMID 28514442, 30833792, 33961781, 35271311]; NAPB (IntAct/BioGRID) [PMID 28514442, 33961781]; NAPG (IntAct/BioGRID) [PMID 26186194, 28514442, 33961781]; NBAS (IntAct/BioGRID) [PMID 28514442, 33961781]; NRAS (IntAct/BioGRID) [PMID 30194290]; NSF (BioGRID) [PMID 33961781, 35271311]; NTMT1 (IntAct/BioGRID) [PMID 28514442, 33961781]; OXSM (IntAct/BioGRID) [PMID 28514442]; PACS1 (BioGRID/HPRD) [PMID 14608369].
VAMP4 interacts with PLK1 (IntAct/BioGRID) [PMID 26496610]; PSCA (BioGRID) [PMID 32296183]; PTGES (IntAct/BioGRID) [PMID 32296183]; RAB11A (BioGRID) [PMID 34079125]; RAB2A (BioGRID) [PMID 34079125]; RAB35 (BioGRID) [PMID 34079125]; RAB4A (BioGRID) [PMID 34079125]; RAB5A (BioGRID) [PMID 34079125]; RAB5C (BioGRID) [PMID 34079125]; RAB9A (BioGRID) [PMID 34079125]; RABL3 (BioGRID) [PMID 35271311]; REEP4 (IntAct/BioGRID) [PMID 32296183]; RETREG3 (IntAct/BioGRID) [PMID 32296183]; RINT1 (BioGRID) [PMID 33961781]; SAR1A (IntAct/BioGRID) [PMID 32296183]; SCAMP5 (IntAct) [PMID 19234194]; SCFD1 (IntAct/BioGRID) [PMID 28514442, 33961781]; SCFD2 (IntAct/BioGRID) [PMID 28514442, 33961781]; SEC11C (IntAct/BioGRID) [PMID 32296183]; SERPINB8 (BioGRID) [PMID 33961781]; SLC10A6 (IntAct/BioGRID) [PMID 32296183]; SLITRK3 (BioGRID) [PMID 33961781]; SNAP23 (IntAct/BioGRID) [PMID 28514442]; SNAP29 (IntAct/BioGRID) [PMID 25416956, 33961781, 35271311]; SNAP47 (IntAct/BioGRID) [PMID 26359495, 33961781].
VAMP4 interacts with SPRED1 (IntAct) [PMID 32814053]; SSMEM1 (IntAct/BioGRID) [PMID 32296183]; STOM (IntAct/BioGRID) [PMID 32296183]; STX10 (IntAct/BioGRID) [PMID 28514442, 33961781, 35271311]; STX11 (IntAct/BioGRID) [PMID 28514442, 33961781]; STX12 (IntAct/DIP/BioGRID/HPRD) [PMID 17159904, 25799061, 26186194, 28514442, 33961781]; STX16 (IntAct/DIP/BioGRID/HPRD) [PMID 11839770, 25799061, 28514442, 32296183]; STX18 (IntAct/BioGRID) [PMID 26186194, 28514442, 33961781]; STX1A (IntAct/BioGRID) [PMID 32296183]; STX3 (IntAct/BioGRID) [PMID 26186194, 28514442, 33961781]; STX4 (IntAct/BioGRID/HPRD) [PMID 16189514, 25416956, 28514442, 32296183, 33961781]; STX5 (IntAct/BioGRID) [PMID 28514442, 33961781, 35271311]; STX6 (IntAct/DIP/BioGRID/HPRD) [PMID 10359608, 11839770, 17159904, 19557002, 25419848, 25799061 and 3 more]; STX7 (IntAct/BioGRID) [PMID 19557002, 26186194, 28514442, 33961781, 34079125, 35271311]; STX8 (IntAct/BioGRID) [PMID 19557002, 28514442, 33961781, 35271311]; SYT2 (IntAct/BioGRID) [PMID 32296183]; TAF1 (BIND) [PMID 12808131]; TGOLN2 (IntAct/BioGRID) [PMID 29568061]; TM4SF19 (IntAct/BioGRID) [PMID 32296183]; TMEM17 (IntAct/BioGRID) [PMID 26638075]; TMEM205 (IntAct/BioGRID) [PMID 32296183]; TMEM51 (IntAct/BioGRID) [PMID 32296183]; TMEM59 (BioGRID) [PMID 33961781]; TMT1A (BioGRID) [PMID 34079125]; TMX2 (IntAct/BioGRID) [PMID 32296183].
VAMP4 interacts with TNFRSF10C (BioGRID) [PMID 33961781]; TOP2B (IntAct/BioGRID) [PMID 30021884]; TRIM54 (BioGRID) [PMID 31391242]; UBE3B (BioGRID) [PMID 35271311]; USE1 (IntAct/BioGRID) [PMID 28514442, 33961781]; VAMP3 (DIP) [PMID 25799061]; VPS45 (IntAct/BioGRID) [PMID 28514442, 33961781]; VPS50 (IntAct/DIP) [PMID 25799061]; VPS51 (IntAct/DIP) [PMID 23932592, 25799061]; VPS52 (DIP/BioGRID) [PMID 20685960, 25799061]; VPS53 (DIP/BioGRID) [PMID 20685960, 25799061]; VTI1A (IntAct/DIP/BioGRID/HPRD) [PMID 11839770, 17159904, 25799061, 28514442, 33961781, 35271311]; VTI1B (IntAct/BioGRID) [PMID 11839770, 28514442, 33961781, 35271311]; WASH3P (BioGRID) [PMID 33961781]; ZFPL1 (BioGRID) [PMID 34079125]; ZNF526 (IntAct/BioGRID) [PMID 26496610]; ZW10 (IntAct/BioGRID) [PMID 28514442, 33961781].
VAMP4 is in a complex with STX16 (CORUM) [PMID 11839770]; STX6 (CORUM) [PMID 11839770]; VAMP3 (CORUM) [PMID 11839770]; VAMP8 (CORUM) [PMID 11839770]; VTI1A (CORUM) [PMID 11839770]; VTI1B (CORUM) [PMID 11839770].